Set: ZFP1 human tf ARCHS4 coexpression
Species: Homo sapiens
Database: Enrichr library ARCHS4 TFs Coexp
Set type: genes whose expression correlates most with the named gene across public RNA-seq samples
Resource: http://amp.pharm.mssm.edu/archs4

Genes (299):
AASDHPPT ABI2 AC000041.10 AC007906.1 AC009506.2 AC138744.2 ACTL6B ACTR10 ACTR6 ACVR2A ADD2 ADGRB3 AL365202.1 AMN1 ANK2 ANKRD46 AP000641.1 APBB1 APC ARMH4 ATAT1 ATF2 ATF7IP ATPSCKMT ATRX
ATXN10 B3GALNT1 BCAS2 BEND5 BEX1 BEX4 BICD1 BNIP3 BTBD10 BTF3L4 C17orf100 C18orf32 C2orf80 CAB39L CADM2 CALM2 CCDC82 CCDC88A CCDC90B CCNJ CD200 CDC37L1 CDH10 CDH2 CDK5R1
CEP15 CEP170 CLVS1 CLVS2 CNN3 CNOT7 CRMP1 CSRNP3 CTA-331F8.1 CTB-20D2.1 CTC-338M12.13 CTD-2554C21.2 CTNNA2 CXADR DCTN6 DLX2 DLX6 DNER DNM1L DOK5 DPYSL2 DPYSL5 EID1 EIF1B EIF4G2
ELAVL2 ELAVL4 EPHA4 EPHB1 EPM2AIP1 ESRRG EXOC5 FAM117B FAM13C FAM171B FAM241B FBXO21 FEZ1 FGF13 FNBP1L FOXG1 FOXP2 FRMD5 FUT9 FXYD6 FZD3 GABRA3 GDAP1 GET1 GNAI3
GNG2 GPR21 GRIA2 GRIK2 GSTA4 HACD3 HDAC2 HNRNPDL HNRNPH2 HNRNPR HSPA13 HSPE1P11 HTATSF1 IDI1 IFT81 IL1RAPL1 INA JPT1 KBTBD6 KDM5B KIAA0408 KIDINS220 KIF21A KIF3A KIFAP3
KLHL1 KLHL7 KLHL9 KMT2E KRT18P24 LIN7A LRCH2 LRRC3B LRRC40 LRRTM4 LSAMP MACROH2A2 MAGED1 MAGED4 MAGED4B MAGEL2 MAP1B MAP2 MAPK10 MAPK8 MARCHF5 MARCHF6 MARCKS MC4R MDGA2
MEAF6 MLLT11 MORF4L1 MORF4L2 MPP3 MPPED2 MSANTD3-TMEFF1 NAP1L3 NBEA NCBP2 NDST4 NDUFA5 NFIA NFIB NIPSNAP1 NLGN1 NOL4 NOVA1 NREP NRXN3 NUDT10 NUDT3 OLA1P1 OPCML PAFAH1B3
PAIP1 PAK5 PAPOLA PAPOLG PARP2 PBX3 PCDHB10 PCDHB2 PCMT1 PFN2 PGAP1 PGK1 PHACTR3 PHF24 PHYHIPL PJA1 PKIA PNMA1 POU5F1P6 PPFIA2 PPP2CA PSPHP1 PTBP2 PTF1A PTPRD
PYGO1 RAB18 RANBP17 RBFOX2 REEP1 RFX3 RGS7 RIMKLB RMI1 RO60 ROBO1 RP1-161N10.1 RP1-290F12.3 RP11-1070B7.3 RP11-1267H10.2 RP11-252O18.3 RP11-364B14.3 RP11-382D8.3 RP11-536L3.4 RP11-546B8.6 RP11-54D18.2 RP11-556O9.4 RP3-403A15.5 RP4-814D15.1 RPL31P58
RRAGB RSPRY1 RTN1 RUFY3 SANBR SCOC SDCBPP2 SEPTIN7 SERINC1 SESTD1 SETBP1 SHTN1 SLC16A14 SLC38A1 SLITRK1 SMARCE1 SMIM18 SNX4 SOX11 SPAG9 SRGAP3 SRP9 SRSF6 ST8SIA2 STAU2
STMN1 SUMO2 SYT6 TCAF1P1 TERF2IP TIA1 TMEFF2 TMEM35A TMSB15A TNKS TP53BP1 TPGS2 TRIM2 TRO TTC3 TUB TUBA1A TUBB TUBB2A TUBB2B TUBB2BP1 TUBB3 TXNP6 UBA6 UBE2E3
UBE2V2 UBXN2B UGGT2 USP11 VBP1 VTA1 WASF1 WSB1 XPR1 YWHAQ ZC2HC1A ZC4H2 ZFP82 ZMAT4 ZNF138 ZNF181 ZNF253 ZNF451 ZNF536 ZNF606 ZNF610 ZNF658B ZNF708 ZNF84
